Set: Glomerulonephritis
Species: Homo sapiens
Database: Enrichr library Rare Diseases GeneRIF ARCHS4 Predictions
Set type: genes associated with a disease
Resource: https://www.ncbi.nlm.nih.gov/gene/about-generif

Genes (200):
ACSL1, ADA2, ADAM8, ADGRE2, ADORA2A, AMPD3, ANXA11, AOAH, AP5B1, APOBR, APOL6, AQP9, ARAP1, ARHGAP27, ARHGAP31, ARRB2, BCL3, C1QA, C1QC, C3AR1, C5AR1, CASP4, CASP5, CCR1, CCR5,
CCRL2, CD14, CD163, CD274, CD4, CD40, CD68, CD86, CEBPB, CHST15, CLEC4E, CREG1, CSF1R, CTSB, CTSH, CTSS, CTSZ, CXCL16, CYBA, CYBB, CYTH4, DHX58, DRAM1, DTX3L, EFHD2,
EHBP1L1, EHD1, ELF4, ELL, EMILIN2, FCER1G, FCGRT, FGR, FLVCR2, FMNL1, FOSL2, FURIN, GAA, GBP2, GMIP, GNAI2, GPR84, GRAMD1A, GRN, HCK, HCLS1, HELZ2, HK3, HLA-A, HLA-B,
HLA-DRB1, HLA-E, ICAM1, IER3, IFI30, IFNGR2, IL10RA, IL13RA1, IL17RA, IL1RN, IL4R, IL6R, IRAK2, IRF1, IRF5, IRF9, ITGAX, LACTB, LAMP1, LAP3, LAPTM5, LCP2, LGALS9, LILRA6, LILRB1,
LILRB2, LILRB3, LILRB4, LILRB5, LITAF, LRP10, LYN, MAN2B1, MAPKAPK2, METRNL, MGAT1, MMP19, MOB3C, MPEG1, MSC, MVP, MX2, MYO9B, NADK, NCF1, NCF1C, NCF2, NFKB1, NFKB2, NFKBIE,
NINJ1, NOD2, NPL, NUCB1, OGFR, OSCAR, PARP10, PARP12, PARP14, PFKFB3, PIK3AP1, PIK3R5, PILRA, PIM3, PLAUR, PLEKHO1, PLEKHO2, PML, PPP1R18, PRKCD, PSAP, PTAFR, RAPGEF1, RELB, RHOG,
RNF19B, SBNO2, SECTM1, SIGLEC1, SIGLEC9, SIRPA, SLAMF7, SLC15A3, SLC2A6, SLC43A2, SOCS3, SOD2, SPHK1, SPI1, SQOR, SRC, STAB1, STAT6, STK40, STX11, STXBP2, SUSD6, TAP1, TBC1D2B, TBXAS1,
TCIRG1, TEP1, THEMIS2, TICAM1, TLN1, TLR2, TLR4, TLR8, TMBIM1, TMEM127, TNFAIP2, TNFRSF14, TNFRSF1B, TNIP1, TOM1, TPP1, TRAF1, TRIM25, TYMP, TYROBP, UNC93B1, VASP, VAV1, ZC3H12A, ZNFX1
